Organism: Homo sapiens
Source: Enrichr library DisGeNET
Set type: genes associated with a disease
Resource: https://www.disgenet.org

Genes (13):
- PIK3CD (phosphatidylinositol-4,5-bisphosphate 3-kinase catalytic subunit delta)
- IKZF1 (IKAROS family zinc finger 1)
- PIK3CB (phosphatidylinositol-4,5-bisphosphate 3-kinase catalytic subunit beta)
- MSI2 (musashi RNA binding protein 2)
- PIK3CG (phosphatidylinositol-4,5-bisphosphate 3-kinase catalytic subunit gamma)
- MTHFR (methylenetetrahydrofolate reductase)
- MIR155 (microRNA 155)
- CD19 (CD19 molecule)
- PTEN (phosphatase and tensin homolog)
- PIK3CA (phosphatidylinositol-4,5-bisphosphate 3-kinase catalytic subunit alpha)
- BCR (BCR activator of RhoGEF and GTPase)
- AICDA (activation induced cytidine deaminase)
- ABL1 (ABL proto-oncogene 1, non-receptor tyrosine kinase)

Set: Adult B Acute Lymphoblastic Leukemia
